Disease: familial atrial fibrillation
Species: Homo sapiens
Database: Alliance of Genome Resources disease annotations
Description: An atrial fibrillation that has material basis in autosomal dominant inheritance of the familial atrial fibrillation (ATFB) genes.
Identifier: DOID:0050650
Synonyms: ATFB; familial atrial fibrillations
Parent terms: is a atrial fibrillation
Child terms with annotated genes: Brugada syndrome 7 (1)
Evidence codes: IAGP association of genotype and phenotype

Associated genes (2):
- GATA5 (GATA binding protein 5): implicated, IAGP PMID:23295592
- NKX2-6 (NK2 homeobox 6): implicated, IAGP PMID:25319568

Associated genes: implicated, IAGP (13):
ABCC9 GJA5 KCNA5 KCNE2 KCNJ2 KCNQ1 MYL4 NPPA NUP155 SCN1B SCN2B SCN5A ZFHX3

Further genes annotated to more specific terms (1):
SCN3B
